Transcription factor: NKRF (NFKB repressing factor)
Species: Homo sapiens
Database: ChEA3 tissue library, ovary
Content: genes co-expressed with the factor in samples of this tissue

Co-expressed genes (300):
HTATSF1, HPRT1, RP11-564D11.3, ZBTB33, UPF3B, C18ORF21, MND1, LEO1, RUMY4, ARHGAP11A, SMC3, CSE1L, KIF18A, CEP55, FBXO5, VAMP7, UBE2A, SMC4, ZNF280C, TAF5, RP11-111K18.1, KIF11, POLE2, CEBPZ, SKA3,
NUF2, NUSAP1, NIFK, SASS6, LIN9, ZDHHC6, TTK, PDSS1, HMMR, PSMD12, ERCC6L, ANLN, HSPD1, WDHD1, EIF3E, CCDC59, CKAP2, U2SURP, TOP2A, CCNK, BORA, HSPH1, EIF3J, PARP2, CDKN3,
LTV1, RPF2, NCAPG, CDK7, LSM12P1, DDIAS, TPX2, MSH2, CHAC2, ABCE1, DDX1, KIF2A, TFG, HAT1, KIF20B, OBI1, DLGAP5, SNX5, GCSHP5, XRCC4, MTERF3, ZNF92, CTD-2021K4.1, ATG3, PHF6,
ASPM, SSB, SGO1, ESD, SKA2, KIF23, DEPDC1B, HNRNPA2B1, UTP18, STIL, CBX1, NOL8, TCP1, MASTL, MRPL9, RUMY2, DPM1, NAF1, TAF9B, GTF3A, SRP72, METTL23, ASF1A, MMADHC, MMGT1,
CENPI, RIOX2, MED31, DNAJC21, EXOSC3, KPNA2, PARPBP, HNRNPD, PABIR1, SETD9, RPL22, SAAL1, MAP7D3, NRDC, PTRH2, DIMT1, WDR75, C5orf34, MALSU1, PAPOLA, RFC4, MIS18BP1, RPAP3, SMC2, ARCN1,
YAE1, XPA, HPF1, CENPE, THOC7, SLF1, CCNA2, ST13, MGME1, CPSF3, YWHAZ, ZC3H15, PPP2CA, TRMT10C, TOPBP1, FARSB, LANCL2, EEF1B2, BTF3L4P2, F8A1, RFC3, MRPS22, DCLRE1B, KIF14, RPL36A,
NDC1, AP000580.1, NUP153, COPS3, CENPN, UCHL5, THOC2, MRPL3, API5, DDX46, RP4-777O23.3, NAP1L1, RP13-228J13.5, ZC3H7A, KIF4A, AP3M1, GTF2H2C_2, NPIPP1, NSA2, CCT5, GPHN, TIPIN, COPB1, CDC25C, PLCB4,
OLA1, RP11-15J10.1, OPA1, MTDH, B4GALT6, DHX32, FIGNL1, CKAP5, RMP64, PPID, TOP2B, NOL11, MFF, GLMN, CCNE2, NEIL3, ZFP69, RP11-27I1.4, DBF4, METAP2, MBD4, PSMG2, PBK, TRMT13, NEDD1,
IPO7, METAP1, NPM1, YBX1, ATAD2, PIP5K1A, ZUP1, SNX16, CENPF, ACTL6A, RDH14, RP11-15K19.2, RAD17, NUP107, YES1, PPP6C, MIS12, BTF3, DUT, POC5, GGH, TPR, DCLRE1A, TSACC, CLSPN,
TRMT5, HNRNPAB, FBXO30, DNAJC2, INTS14, SYNCRIP, CSTF2, EIF3A, TRIP13, ZNF222, TERF1, PSIP1, EIF3C, KTN1, THAP10, AQR, RPL6, CCDC18, SLC25A43, NUP58, CCDC112, HSPA4, RPS13, SLC35G1, RARS1,
C1QL3, WDR89, CPAP, TIGD4, TGS1, C18orf54, RBL1, KATNA1, RB1, KIF15, PDCD6IP, METTL4, RP11-543B16.1, AHCTF1, MYBL1, MARS2, TCEAL8, BZW2, PPP4R3A, FNDC8, CUL3, EIF3M, USP10, WBP4, MRPL1,
FKBP3, THOC1, SMG8, QSER1, SIAH2, BOLA3, C9orf40, COX5A, AURKA, CEP170, MIX23, GCSH, HMGB1, BLM, NAA50, DSCC1, PSPC1, MYCBP, HJURP, KNL1, RP11-73M18.2, WDR53, SRR, WASHC5, KPNA3
